# cardiac muscle cell development

Organism: Danio rerio
Source: FishEnrichr library Phenotype GeneRIF
Set type: genes linked to the term through PubMed papers that mention both

Genes (9):
- ddx39ab (DExD-box helicase 39Ab)
- dusp6 (dual specificity phosphatase 6)
- hspb7 (heat shock protein family B (small) member 7)
- nr2f1a (nuclear receptor subfamily 2, group F, member 1a)
- smyd1a (SET and MYND domain containing 1a)
- tbx5a (T-box transcription factor 5a)
- vegfaa (vascular endothelial growth factor Aa)
- wwtr1 (WW domain containing transcription regulator 1)
- zbtb16a (zinc finger and BTB domain containing 16a)
